Phenotype: leaving assay defective
Species: Caenorhabditis elegans
Database: WormBase phenotype annotations
Description: Males remain on food in the absence of mates, a defect in male mate-searching behavior observed in control males.
Identifier: WBPhenotype:0002128
Parent terms: is a lawn leaving behavior variant; is a mate searching variant

Genes whose perturbation gives this phenotype (6):
- lin-32 (Protein lin-32): (allele) WBPaper00032414
- lov-1 (Location of vulva defective 1): (allele) WBPaper00032414
- mab-3 (Protein male abnormal 3): (allele) WBPaper00032414
- pdf-1 (Pigment dispersing factor homolog pdf-1): (allele) WBPaper00041718
- pdfr-1 (Calcitonin receptor-like protein 1): (allele) WBPaper00041718
- pkd-2 (Polycystin-2): (allele) WBPaper00032414
